Gene list: PMC7454314-supplementary File S2 (Degs) bbaa173.xlsx-Down Regulated-PNA
Species: Homo sapiens
Database: Enrichr library Rummagene signatures
Study: PMC7454314
Set type: gene sets mined from supplementary tables of open-access papers
Resource: https://rummagene.com/

Labelled down (427):
ABCA5, ABCB1, ABLIM1, ACKR3, ACOT11, ADGRD1, ADGRG1, ADGRG5, ADORA3, AFP, AHI1, AK1, ALKAL2, ANKUB1, ANO9, ARL14, ARL4A, ATP5ME, AXIN2, B3GAT1, BAIAP2, BCL2L1, BEGAIN, BEND2, BEX3,
BNC1, BNC2, BPIFB2, BTBD3, C1QTNF7, CA5A, CABP5, CACNA2D3, CACNG6, CAMK4, CAPN5, CAPSL, CARNS1, CCDC7, CCL4, CCL4L1, CCL4L2, CCR3, CD160, CD200R1, CD200R1L, CD244, CD40LG, CD8A, CD8B,
CD8B2, CD96, CDH2, CELA2A, CELA2B, CHI3L1, CHSY3, CLCF1, CLEC4C, CLEC9A, CLIC3, CLRN1, CNTNAP2, COLGALT2, COLQ, CPA3, CRIP2, CRTAC1, CSDC2, CST9, CST9L, CST9LP1, CSTF3, CTSW, CUX2,
CXCR5, DCN, DGCR6, DGCR6L, DHRS3, DKK3, DLL1, DMAC1, DNAI4, DNAJB7, DNASE1L3, DOCK9, DPH6, DPM2, DPYSL4, DRC2, DRD3, DTX3, EEIG1, EFNB1, ELOVL4, ENKUR, ENPP5, ENTPD2, EOMES,
EPB41, EPB42, EPHA4, EPHX2, ERBB2, EXTL2, FAIM2, FAM135A, FASLG, FAXDC2, FBXO7, FCER1A, FCGBP, FCRL3, FCRL5, FCRL6, FEZ1, FHIT, FIGNL2, FKBP6, FLRT1, FMNL3, FOSB, FXYD2, FZD6,
GABRA6, GALNT12, GARIN5B, GAS7, GATA2, GATM, GCAT, GGT7, GML, GNA12, GPM6B, GPR139, GPR18, GPR183, GPR68, GRAP, GRAPL, GRXCR1, GSTM1, GSTM2, GSTM5, GZMB, GZMH, GZMK, GZMM,
H2BW1, HAGH, HAPLN3, HDC, HEMGN, HGD, HHLA1, HIP1R, HMBS, HOPX, HORMAD2, HPS1, HS3ST1, ID3, IDO1, IKZF2, IL23A, IL24, IL2RB, IL5RA, IL7, ITGB3BP, ITLN1, ITLN2, KCNAB1,
KCNG1, KDF1, KIAA1143, KIAA1328, KIR2DL1, KIR2DL2, KIR2DL3, KIR2DL4, KIR2DL5A, KIR2DL5B, KIR2DP1, KIR2DS1, KIR2DS2, KIR2DS3, KIR2DS4, KIR2DS5, KIR3DL1, KIR3DL2, KIR3DL3, KIR3DP1, KIR3DS1, KIT, KLC3, KLF12, KLHL3,
KLK14, KLRB1, KLRC1, KLRC2, KLRC4, KLRD1, KLRG1, KRT72, KRT73, KRTAP11-1, KRTAP13-2, KRTAP13-4, LBH, LCN8, LGI1, LGR6, LHFPL7, LHX8, LIN7B, LINGO2, LIPM, LLGL2, LPAR4, LRRC26, LRRN3,
LTK, LY6D, LY9, LYPD2, MAGED1, MAL2, MAP3K7CL, MAT2B, MATK, MBNL3, ME3, MECOM, MICOS10-NBL1, MLH3, MMGT1, MMP23B, MMP28, MNDA, MRGPRG, MS4A1, MS4A2, MTUS1, MXI1, MYBL1, MYBPC2,
MYBPH, MYL4, MYOM2, NBL1, NCALD, NCR3, NEK5, NELL2, NFIA, NGDN, NHEJ1, NHLRC3, NKX3-1, NMT2, NMUR1, NOG, NOXA1, NPR2, NRCAM, NSG1, NT5DC1, ODAD4, OLFM1, OLIG2, OPN3,
OR10G2, OR13G1, OR2W3, OR4F16, OR4F21, OR4F29, OR4F3, OR51E1, OR5P2, OXNAD1, P2RY10, PACSIN1, PASK, PDE7B, PDE9A, PDGFD, PDGFRB, PDZD4, PDZK1IP1, PGBD1, PGBD2, PHEX, PID1, PLA2G7, PLEKHA1,
PLEKHF1, PLVAP, PMP22, PMS1, POLL, PPP2R2B, PRF1, PRODH, PRPS1L1, PRR5, PRR5L, PRSS23, PRSS33, PTGDR, PTGDR2, PTGDS, PTK7, PTPRM, PVALB, PYHIN1, RCN1, RHOBTB3, RLN1, RLN2, RNF14,
RORA, RORC, RPL3L, RPRM, RSPH6A, RTBDN, RTKN, RTN1, RUNDC3A, S1PR5, SAMD3, SCMH1, SCN5A, SEPTIN1, SERPINA10, SERPINF1, SESN3, SH2D1B, SHH, SHISA2, SIGLEC14, SIGLEC5, SIRAL2, SIRPB1, SIRPG,
SIRT4, SKAP1, SLC16A10, SLC24A2, SLC26A9, SLC27A5, SLC45A3, SMAD5, SNRPE, SOX2, SPNS3, SPON2, SPP1, SSMEM1, STRADB, SVOPL, SYTL2, TBC1D4, TC2N, TCF7, TESC, TEX9, TGM2, THSD7A, TIGIT,
TLE2, TMEM161A, TMEM204, TMEM220, TMEM221, TMEM8B, TMPRSS9, TNFRSF21, TNFRSF25, TNRC6A, TNRC6C, TOX, TPM2, TRARG1, TRIM10, TRIM43, TRIM43B, TRIM49, TRIM49B, TRIM49C, TRIM49D1, TRIM49D2, TRIM51, TRIM51G, TRIM64,
TRIM64B, TRIM64C, TRIM77, TSEN54, TSPAN5, TXK, TYSND1, UBASH3A, UBL4B, USP40, UST, VPREB1, VWCE, WDPCP, WDR33, WNT7A, YY2, ZAP70, ZC3H12B, ZCCHC12, ZCCHC18, ZNF248, ZNF365, ZNF503, ZNF683,
ZNF831, ZNF878
